Relations of Homo sapiens CASKIN1 in MSigDB transcription factor motif sets, through Pathway Commons

CASKIN1 has its expression controlled by CUX1; GFI1; HOXA5; JUN; MEIS1; REL; REPIN1; RFX1; SP1; TCF3.